# U4/U6 x U5 tri-snRNP complex

Organism: Arabidopsis thaliana
Source: Gene Ontology annotations
Aspect: cellular component
Evidence codes: IBA biological aspect of ancestor; IEA electronic annotation

A ribonucleoprotein complex that is formed by the association of the U4/U6 and U5 snRNPs.

Genes annotated directly (4):
- AT1G28060 (Pre-mRNA-splicing factor 3): part of, IEA; IBA
- AT2G18740 (Small nuclear ribonucleoprotein family protein): part of, IBA; IEA
- LSM8 (Small nuclear ribonucleoprotein family protein): part of, IEA; IBA
- YLS8 (mRNA splicing factor, thioredoxin-like U5 snRNP): part of, IEA; IBA

Genes annotated directly: part of, IBA (19):
- AT5G20160 (Ribosomal protein L7Ae/L30e/S12e/Gadd45 family protein)
- AT1G03140 (splicing factor Prp18 family protein)
- AT2G05720 (Transducin/WD40 repeat-like superfamily protein)
- smB (small nuclear ribonucleoprotein associated protein B)
- EMB2770 (pre-mRNA splicing factor-like protein)
- LSM3B (Small nuclear ribonucleoprotein family protein)
- AT3G62840 (Small nuclear ribonucleoprotein family protein)
- SAD1 (Small nuclear ribonucleoprotein family protein)
- LSM6A (Small nuclear ribonucleoprotein family protein)
- LSM3A (Small nuclear ribonucleoprotein family protein)
- MEE5 (Ribosomal protein S5/Elongation factor G/III/V family protein)
- AT5G44500 (Small nuclear ribonucleoprotein family protein)
- LSM2 (Small nuclear ribonucleoprotein family protein)
- DOT2 (SART-1 family)
- AT5G25230 (Ribosomal protein S5/Elongation factor G/III/V family protein)
- AT1G54590 (pre-mRNA-splicing factor-like protein)
- AT2G47640 (Small nuclear ribonucleoprotein family protein)
- LIS (WD-40 repeat family protein / small nuclear ribonucleoprotein Prp4p-like protein)
- LSM6B (Small nuclear ribonucleoprotein family protein)

Genes annotated directly: part of, IEA (8):
- AT1G70400 (NOSIC domain protein)
- AT3G24730 (mRNA splicing factor, thioredoxin-like U5 snRNP)
- AT3G55930 (pre-mRNA-splicing factor)
- AT3G56790 (RNA splicing factor-like protein)
- AT4G30330 (Small nuclear ribonucleoprotein family protein)
- emb1220 (pre-mRNA processing ribonucleoprotein binding region-containing protein)
- U5.10 (ncRNA)
- U6-29 (ncRNA)

Identifier: GO:0046540
Synonyms: U4/U6.U5 snRNP complex
Parent terms: is a spliceosomal tri-snRNP complex
